Organism: Homo sapiens
Source: Enrichr library Elsevier Pathway Collection
Set type: genes taking part in a curated pathway
Resource: http://www.transgene.ru/disease-pathways/

Genes (55):
- BCL10 (BCL10 immune signaling adaptor)
- BCL3 (BCL3 transcription coactivator)
- CARD11 (caspase recruitment domain family member 11)
- CD40 (CD40 molecule)
- CD40LG (CD40 ligand)
- CHUK (component of inhibitor of nuclear factor kappa B kinase complex)
- CYLD (CYLD lysine 63 deubiquitinase)
- ELP1 (elongator acetyltransferase complex subunit 1)
- FAF1 (Fas associated factor 1)
- IKBKB (inhibitor of nuclear factor kappa B kinase subunit beta)
- IKBKE (inhibitor of nuclear factor kappa B kinase subunit epsilon)
- IKBKG (inhibitor of nuclear factor kappa B kinase regulatory subunit gamma)
- IL1A (interleukin 1 alpha)
- IL1R1 (interleukin 1 receptor type 1)
- IL1RAP (interleukin 1 receptor accessory protein)
- ING4 (inhibitor of growth family member 4)
- IRAK1 (interleukin 1 receptor associated kinase 1)
- IRAK4 (interleukin 1 receptor associated kinase 4)
- LTB (lymphotoxin beta)
- LTBR (lymphotoxin beta receptor)
- MALT1 (MALT1 paracaspase)
- MAP3K7 (mitogen-activated protein kinase kinase kinase 7)
- MEN1 (menin 1)
- MYD88 (MYD88 innate immune signal transduction adaptor)
- NFKB1 (nuclear factor kappa B subunit 1)
- NFKB2 (nuclear factor kappa B subunit 2)
- NFKBIA (NFKB inhibitor alpha)
- NFKBIE (NFKB inhibitor epsilon)
- NFKBIZ (NFKB inhibitor zeta)
- REL (REL proto-oncogene, NF-kB subunit)
- RELA (RELA proto-oncogene, NF-kB subunit)
- RELB (RELB proto-oncogene, NF-kB subunit)
- RIPK1 (receptor interacting serine/threonine kinase 1)
- TAB1 (TGF-beta activated kinase 1 (MAP3K7) binding protein 1)
- TIRAP (TIR domain containing adaptor protein)
- TLR2 (toll like receptor 2)
- TLR4 (toll like receptor 4)
- TNF (tumor necrosis factor)
- TNFAIP3 (TNF alpha induced protein 3)
- TNFRSF11A (TNF receptor superfamily member 11a)
- TNFRSF13B (TNF receptor superfamily member 13B)
- TNFRSF14 (TNF receptor superfamily member 14)
- TNFRSF17 (TNF receptor superfamily member 17)
- TNFRSF1A (TNF receptor superfamily member 1A)
- TNFRSF8 (TNF receptor superfamily member 8)
- TNFSF11 (TNF superfamily member 11)
- TNFSF13 (TNF superfamily member 13)
- TNFSF13B (TNF superfamily member 13b)
- TNFSF14 (TNF superfamily member 14)
- TNFSF8 (TNF superfamily member 8)
- TRADD (TNFRSF1A associated via death domain)
- TRAF2 (TNF receptor associated factor 2)
- TRAF3 (TNF receptor associated factor 3)
- TRAF5 (TNF receptor associated factor 5)
- TRAF6 (TNF receptor associated factor 6)

Gene set: NFKB Signaling Activation by Blocking of Tumor Suppressors
